Abnormal speech prosody
Homo sapiens, DisGeNET, all sources

UMLS: C4531122
Class: Finding

Score 0.1 to 0.3 (15):
- GRIN2A (glutamate ionotropic receptor NMDA type subunit 2A)
- MAPT (microtubule associated protein tau)
- MT-ATP6 (mitochondrially encoded ATP synthase 6)
- MT-ND1 (mitochondrially encoded NADH dehydrogenase 1)
- MT-ND2 (mitochondrially encoded NADH dehydrogenase 2)
- MT-ND3 (mitochondrially encoded NADH dehydrogenase 3)
- MT-ND4 (mitochondrially encoded NADH dehydrogenase 4)
- MT-ND5 (mitochondrially encoded NADH dehydrogenase 5)
- MT-ND6 (mitochondrially encoded NADH dehydrogenase 6)
- MT-TK (mitochondrially encoded tRNA lysine)
- MT-TL1 (mitochondrially encoded tRNA leucine 1 (UUA/G))
- MT-TV (mitochondrially encoded tRNA valine)
- MT-TW (mitochondrially encoded tRNA tryptophan)
- SRPX2 (sushi repeat containing protein X-linked 2)
- FOXP2 (forkhead box P2)
